GO term: ubiquinone biosynthesis complex
Species: Drosophila melanogaster
Database: Gene Ontology annotations
Description: A protein complex composed of enzymes and accessory factors of the ubiquinone (CoQ) biosynthesis pathway. In E. coli, the complex is composed of seven proteins: UbiE, F, G, H, I, J and K. In eukaryotes, the complex is located on the matrix face of the inner mitochondrial membrane and includes COQ3, COQ4, COQ5, COQ6, COQ7, COQ9.
Identifier: GO:0110142
Synonyms: complex Q; CoQ Biosynthetic Complex; CoQ metabolon; CoQ-synthome; Ubi complex
Parent terms: is a catalytic complex
Aspect: cellular component
Evidence codes: ISS sequence or structural similarity

Genes annotated directly: part of, ISS (6):
- Coq3 (Coenzyme Q3)
- Coq4 (Coenzyme Q4)
- Coq5 (Coenzyme Q5)
- Coq6 (Coenzyme Q6)
- Coq9 (Coenzyme Q9)
- Coq7 (Coenzyme Q7)
